GO Biological Process Annotations
Organism: Homo sapiens
Source: Harmonizome
curated annotations of genes with biological processes

KDM5B (histone h3-k4 demethylation, trimethyl-h3-k4-specific; The modification of histone H3 by the removal of a methyl group from a trimetylated lysine at position 4 of the histone. (Gene Ontology, GO_0034721))
NR1H4 (intracellular bile acid receptor signaling pathway; A series of molecular signals initiated by a bile acid binding to an receptor located within a cell, and ending with regulation of a downstream cellular process, e.g. transcription. (Gene Ontology, GO_0038185))
ADIPOQ, AKAP12, AKAP5, MC1R, MIF (positive regulation of protein kinase a signaling; Any process that increases the rate, frequency, or extent of protein kinase A signaling. PKA signaling is the series of reactions, mediated by the intracellular serine/threonine kinase protein kinase A, which occurs as a result of a single trigger reaction or compound. (Gene Ontology, GO_0010739))
BMP4, HNF1B, SIX1, SIX4 (regulation of branch elongation involved in ureteric bud branching; Any process that modulates the frequency, rate or extent of branch elongation involved in ureteric bud branching, the growth of a branch of the ureteric bud along its axis. (Gene Ontology, GO_0072095))
CSGALNACT2 (dermatan sulfate proteoglycan biosynthetic process, polysaccharide chain biosynthetic process; The elongation of dermatan sulfate proteoglycan chains by alternate addition of N-acetylhexosamine and GlcUA residues to the GAG-protein linkage region tetrasaccharide of dermatan sulfate. (Gene Ontology, GO_0050652))
CDK9 (positive regulation of mrna 3'-utr binding)
HASPIN (histone h3-t3 phosphorylation involved in chromosome passenger complex localization to kinetochore; Any histone H3-T3 phosphorylation that is involved in chromosome passenger complex localization to kinetochore. (Gene Ontology, GO_2000751))
FCER1G, KITLG, STAT5A (negative regulation of mast cell apoptotic process; Any process that stops, prevents, or reduces the frequency, rate, or extent of mast cell apoptotic process. (Gene Ontology, GO_0033026))
CAB39, OXSR1, STK39 (negative regulation of rubidium ion transmembrane transporter activity; Any process that stops, prevents or reduces the frequency, rate or extent of rubidium ion transmembrane transporter activity. (Gene Ontology, GO_2000687))
APP, PPT1, SYNGAP1 (regulation of synapse structure or activity; Any process that modulates the physical form or the activity of a synapse, the junction between a neuron and a target (neuron, muscle, or secretory cell). (Gene Ontology, GO_0050803))
RSAD2 (regulation of toll-like receptor 7 signaling pathway; Any process that modulates the frequency, rate, or extent of toll-like receptor 7 signaling pathway. (Gene Ontology, GO_0034155))
ADAMTS12, ESM1, PTPN1, PTPN2 (regulation of hepatocyte growth factor receptor signaling pathway; Any process that modulates the frequency, rate or extent of hepatocyte growth factor receptor signaling pathway. (Gene Ontology, GO_1902202))
ANXA1, AVP, AVPR1A, MAPK9, PTGS2 (positive regulation of prostaglandin biosynthetic process; Any process that activates or increases the frequency, rate or extent of the chemical reactions and pathways resulting in the formation of prostaglandin. (Gene Ontology, GO_0031394))
CALCA (vasodilation of artery involved in baroreceptor response to increased systemic arterial blood pressure; An increase in the internal diameter of an artery, triggered by vasomotor suppression, during the chemoreceptor response to decreased blood pressure. (Gene Ontology, GO_0001984))
DAB2IP (cell motility involved in cerebral cortex radial glia guided migration; The movement of a cell along the process of a radial glial cell involved in cerebral cortex glial-mediated radial migration. (Gene Ontology, GO_0021814))
DIS3L2, EXOSC2, EXOSC3 (nuclear-transcribed mrna catabolic process, exonucleolytic, 3'-5'; The chemical reactions and pathways resulting in the breakdown of the mRNA transcript body that occurs when the 3' end is not protected by a 3'-poly(A) tail; degradation proceeds in the 3' to 5' direction. (Gene Ontology, GO_0034427))
BIRC2 (positive regulation of protein k48-linked ubiquitination; Any process that activates or increases the frequency, rate or extent of protein K48-linked ubiquitination. (Gene Ontology, GO_1902524))
CACNA1H, CYP11B1, CYP11B2, CYP21A2, HSD3B1, HSD3B2 (mineralocorticoid biosynthetic process; The chemical reactions and pathways resulting in the formation of mineralocorticoids, hormonal C21 corticosteroids synthesized from cholesterol. (Gene Ontology, GO_0006705))
CFLAR, CXCL10, IL36G, NFE2, RAPGEF3, STAT1 (negative regulation of syncytium formation by plasma membrane fusion; Any process that decreases the frequency, rate or extent of the formation of a syncytium, a mass of cytoplasm containing several nuclei enclosed within a single plasma membrane, by the fusion of the plasma membranes of two or more individual cells. (Gene Ontology, GO_0034242))
C3, FCER1G (regulation of type iia hypersensitivity; Any process that modulates the frequency, rate, or extent of type IIa hypersensitivity, a type of inflammatory response. (Gene Ontology, GO_0001796))
ENTPD1, ENTPD2, NUDT16, NUDT18, NUDT9 (purine nucleoside diphosphate catabolic process; The chemical reactions and pathways resulting in the breakdown of purine nucleoside diphosphate, a compound consisting of a purine base linked to a ribose or deoxyribose sugar esterified with diphosphate on the sugar. (Gene Ontology, GO_0009137))
ATP5F1B, ITGB1BP1, PTPRC, SNAI2 (negative regulation of cell adhesion involved in substrate-bound cell migration; The disassembly of adhesions at the front and rear of a migrating cell. At the leading edge, adhesion disassembly accompanies the formation of new protrusions; at the cell rear, it promotes tail retraction. (Gene Ontology, GO_0006933))
SLC22A5 (homeostasis of number of cells in a free-living population; The biological process involved in maintaining the steady-state number of cells within a population of free-living cells such as the bacteria in the gut. (Gene Ontology, GO_0048874))
TLR2 (induction by organism of defense-related nitric oxide production in other organism involved in symbiotic interaction; The activation by an organism of the production of nitric oxide that occurs as part of the defense response of a second organism, where the two organisms are in a symbiotic interaction. (Gene Ontology, GO_0052263))
AZU1 (positive regulation of interleukin-1 beta biosynthetic process; Any process that activates or increases the frequency, rate or extent of the chemical reactions and pathways resulting in the formation of interleukin-1 beta. (Gene Ontology, GO_0050725))
ANGPT1 (regulation of macrophage migration inhibitory factor signaling pathway; Any process that modulates the frequency, rate or extent of macrophage migration inhibitory factor signaling pathway. (Gene Ontology, GO_2000446))
PARK7 (regulation of tyrosine 3-monooxygenase activity; Any process that modulates the frequency, rate or extent of tyrosine 3-monooxygenase activity. (Gene Ontology, GO_1903176))
SNCA (regulation of thrombin receptor signaling pathway; Any process that modulates the frequency, rate or extent of a thrombin receptor signaling pathway activity. A thrombin receptor signaling pathway is the series of molecular signals generated as a consequence of a thrombin receptor binding to one of its physiological ligands. (Gene Ontology, GO_0070494))
SMO (detection of cell density by contact stimulus involved in contact inhibition; The series of events in which information about the density of cells in a population is received by direct cell-cell contact and is converted into a molecular signal, resulting in the cessation of cell growth or proliferation. (Gene Ontology, GO_0060248))
PLN, TLR9 (negative regulation of calcium-transporting atpase activity; Any process that stops, prevents or reduces the frequency, rate or extent of calcium-transporting ATPase activity. (Gene Ontology, GO_1901895))
